metazoans
Homo sapiens, Harmonizome dataset GeneRIF Biological Term Annotations

Set type: biological term
Association: gene-biological term associations from literature-supported statements describing functions of genes
Measurement: association by literature curation

Genes (7):
ORC6 HEY2 STKLD1 ANKLE1 DNAJC2 SIRT1 HES1
